# positive regulation of phospholipase C activity (GO:0010863)

Organism: Homo sapiens
Source: miEAA, GO Annotations indirect mature

microRNAs (406):
hsa-miR-29c-3p, hsa-miR-7-2-3p, hsa-miR-214-3p, hsa-miR-549a-3p, hsa-miR-6880-5p, hsa-miR-6864-3p, hsa-miR-215-5p, hsa-miR-5189-3p, hsa-miR-199a-3p, hsa-miR-32-5p, hsa-miR-3689a-3p, hsa-miR-122-5p, hsa-miR-548aq-3p, hsa-miR-3691-3p, hsa-miR-1281, hsa-miR-205-3p, hsa-miR-7852-3p, hsa-miR-4728-5p, hsa-miR-181d-5p, hsa-miR-92a-3p, hsa-miR-144-3p, hsa-miR-483-5p, hsa-miR-577, hsa-miR-6831-5p, hsa-miR-519a-3p,
hsa-miR-181b-5p, hsa-miR-649, hsa-miR-515-3p, hsa-miR-3666, hsa-miR-4670-3p, hsa-miR-4719, hsa-miR-519c-3p, hsa-miR-1237-3p, hsa-miR-193b-3p, hsa-miR-3122, hsa-miR-573, hsa-miR-3148, hsa-miR-301a-3p, hsa-miR-6785-5p, hsa-miR-4671-3p, hsa-miR-6507-5p, hsa-miR-26a-5p, hsa-let-7a-5p, hsa-miR-519b-3p, hsa-miR-5692b, hsa-miR-6797-5p, hsa-miR-376b-3p, hsa-miR-8055, hsa-miR-1468-3p, hsa-miR-5003-3p,
hsa-miR-4524a-5p, hsa-miR-3668, hsa-miR-4291, hsa-miR-22-3p, hsa-miR-1305, hsa-miR-125a-5p, hsa-miR-6504-3p, hsa-miR-185-5p, hsa-miR-26a-1-3p, hsa-miR-6757-3p, hsa-miR-6727-3p, hsa-miR-19b-3p, hsa-miR-6127, hsa-miR-222-5p, hsa-miR-6838-5p, hsa-miR-371a-3p, hsa-miR-200c-3p, hsa-miR-33b-3p, hsa-miR-198, hsa-miR-6821-3p, hsa-miR-25-3p, hsa-miR-27a-3p, hsa-miR-1307-3p, hsa-miR-497-5p, hsa-miR-874-3p,
hsa-miR-7106-5p, hsa-miR-296-5p, hsa-miR-1304-3p, hsa-miR-3689b-3p, hsa-miR-335-3p, hsa-miR-107, hsa-miR-3160-3p, hsa-miR-4729, hsa-miR-548c-3p, hsa-miR-5589-3p, hsa-miR-5192, hsa-miR-541-3p, hsa-miR-4264, hsa-miR-1262, hsa-miR-6799-5p, hsa-miR-133b, hsa-miR-3157-3p, hsa-miR-548e-5p, hsa-miR-3612, hsa-miR-7847-3p, hsa-miR-6795-3p, hsa-miR-4643, hsa-miR-544a, hsa-miR-500b-3p, hsa-miR-6760-3p,
hsa-miR-4793-5p, hsa-miR-2861, hsa-miR-548ae-3p, hsa-miR-6736-5p, hsa-miR-548ac, hsa-miR-7853-5p, hsa-miR-7157-5p, hsa-miR-34c-5p, hsa-miR-634, hsa-miR-6511a-5p, hsa-miR-6770-3p, hsa-miR-3671, hsa-miR-548bb-3p, hsa-miR-7854-3p, hsa-miR-6786-5p, hsa-miR-137-3p, hsa-miR-4487, hsa-miR-503-5p, hsa-miR-335-5p, hsa-miR-4659b-3p, hsa-miR-4279, hsa-miR-3121-5p, hsa-miR-3913-5p, hsa-miR-8075, hsa-miR-744-5p,
hsa-miR-605-5p, hsa-miR-454-3p, hsa-miR-6844, hsa-miR-650, hsa-miR-5688, hsa-miR-27b-3p, hsa-miR-520a-3p, hsa-miR-200b-3p, hsa-miR-4284, hsa-miR-8077, hsa-miR-129-5p, hsa-miR-506-5p, hsa-miR-520c-3p, hsa-miR-761, hsa-miR-663a, hsa-miR-3908, hsa-miR-124-3p, hsa-miR-4797-3p, hsa-miR-939-3p, hsa-miR-646, hsa-miR-1226-3p, hsa-miR-6891-3p, hsa-miR-615-3p, hsa-miR-6072, hsa-miR-5684,
hsa-miR-6081, hsa-miR-548am-3p, hsa-miR-3663-5p, hsa-miR-4751, hsa-miR-3689c, hsa-miR-186-5p, hsa-miR-302b-3p, hsa-miR-143-5p, hsa-miR-3689d, hsa-miR-1268a, hsa-miR-4755-5p, hsa-miR-6133, hsa-miR-7855-5p, hsa-miR-302a-3p, hsa-miR-181c-5p, hsa-miR-6515-5p, hsa-miR-1245a, hsa-miR-1976, hsa-miR-6739-5p, hsa-miR-5196-3p, hsa-miR-149-5p, hsa-miR-6499-3p, hsa-miR-6861-3p, hsa-miR-103a-3p, hsa-miR-6731-5p,
hsa-miR-548j-3p, hsa-miR-199b-5p, hsa-miR-607, hsa-miR-887-5p, hsa-miR-3135b, hsa-miR-140-3p, hsa-miR-139-3p, hsa-miR-20b-5p, hsa-miR-4290, hsa-miR-495-3p, hsa-miR-4668-5p, hsa-miR-1827, hsa-miR-29b-3p, hsa-miR-558, hsa-miR-548aj-3p, hsa-miR-548s, hsa-miR-4638-5p, hsa-miR-26b-5p, hsa-miR-466, hsa-miR-130a-3p, hsa-miR-3672, hsa-miR-708-3p, hsa-miR-4305, hsa-miR-6760-5p, hsa-miR-455-3p,
hsa-miR-1199-3p, hsa-miR-371b-3p, hsa-miR-4435, hsa-miR-6746-5p, hsa-miR-196a-3p, hsa-miR-6890-3p, hsa-miR-3187-3p, hsa-miR-548p, hsa-miR-520e-3p, hsa-miR-18b-5p, hsa-miR-570-3p, hsa-miR-6129, hsa-miR-1276, hsa-miR-6778-3p, hsa-miR-6074, hsa-miR-6851-5p, hsa-miR-4473, hsa-miR-145-5p, hsa-miR-302e, hsa-miR-6883-5p, hsa-miR-6513-3p, hsa-miR-562, hsa-miR-6791-5p, hsa-miR-3665, hsa-miR-7-1-3p,
hsa-miR-504-3p, hsa-miR-152-5p, hsa-miR-4530, hsa-miR-4772-3p, hsa-miR-9-5p, hsa-miR-545-3p, hsa-miR-4295, hsa-miR-582-5p, hsa-miR-181c-3p, hsa-miR-105-5p, hsa-miR-600, hsa-miR-4789-3p, hsa-miR-302d-3p, hsa-miR-588, hsa-miR-548z, hsa-miR-2276-3p, hsa-miR-146b-5p, hsa-miR-5006-3p, hsa-miR-520b-3p, hsa-miR-4454, hsa-miR-627-3p, hsa-miR-519e-3p, hsa-miR-548h-3p, hsa-miR-1273h-5p, hsa-miR-6778-5p,
hsa-miR-6130, hsa-miR-3619-5p, hsa-miR-6892-3p, hsa-miR-6868-3p, hsa-miR-4310, hsa-miR-302c-3p, hsa-miR-6773-3p, hsa-miR-1910-3p, hsa-miR-1208, hsa-miR-936, hsa-miR-4510, hsa-miR-199b-3p, hsa-miR-6733-5p, hsa-miR-3935, hsa-miR-222-3p, hsa-miR-5582-3p, hsa-miR-376a-3p, hsa-miR-373-3p, hsa-miR-4524b-3p, hsa-miR-5698, hsa-miR-4292, hsa-miR-4294, hsa-miR-301b-3p, hsa-miR-3129-5p, hsa-miR-6073,
hsa-miR-6513-5p, hsa-miR-30b-3p, hsa-miR-628-5p, hsa-miR-3153, hsa-miR-3652, hsa-miR-4659a-3p, hsa-miR-7849-3p, hsa-miR-149-3p, hsa-miR-4722-3p, hsa-miR-130b-3p, hsa-miR-2355-5p, hsa-miR-424-5p, hsa-miR-4632-3p, hsa-miR-34a-5p, hsa-miR-8085, hsa-miR-6874-5p, hsa-miR-15b-5p, hsa-miR-221-3p, hsa-miR-4504, hsa-miR-660-3p, hsa-miR-7109-3p, hsa-miR-4490, hsa-miR-6741-3p, hsa-miR-6887-3p, hsa-miR-6848-3p,
hsa-miR-892c-5p, hsa-miR-759, hsa-miR-4755-3p, hsa-miR-654-5p, hsa-miR-143-3p, hsa-miR-8485, hsa-miR-92b-3p, hsa-miR-6853-3p, hsa-miR-4524b-5p, hsa-miR-16-5p, hsa-miR-5695, hsa-miR-548ah-3p, hsa-let-7b-5p, hsa-miR-10a-5p, hsa-miR-367-3p, hsa-miR-195-3p, hsa-miR-218-5p, hsa-miR-203a-3p, hsa-miR-2278, hsa-miR-548x-3p, hsa-miR-517-5p, hsa-miR-142-3p, hsa-miR-1908-3p, hsa-miR-4701-5p, hsa-miR-296-3p,
hsa-miR-195-5p, hsa-miR-1248, hsa-miR-2276-5p, hsa-miR-140-5p, hsa-miR-4446-5p, hsa-miR-1233-5p, hsa-miR-520d-3p, hsa-miR-451b, hsa-miR-206, hsa-miR-1249-5p, hsa-miR-372-3p, hsa-miR-3529-3p, hsa-miR-181a-5p, hsa-miR-363-3p, hsa-miR-6790-3p, hsa-miR-24-3p, hsa-miR-935, hsa-miR-15a-5p, hsa-miR-1284, hsa-miR-132-3p, hsa-miR-1910-5p, hsa-miR-224-5p, hsa-miR-298, hsa-miR-6885-3p, hsa-miR-6791-3p,
hsa-miR-100-5p, hsa-miR-3686, hsa-miR-6134, hsa-miR-642a-5p, hsa-miR-561-5p, hsa-miR-6829-3p, hsa-miR-19a-3p, hsa-miR-378a-5p, hsa-miR-192-5p, hsa-miR-188-3p, hsa-miR-4774-5p, hsa-miR-4701-3p, hsa-miR-6870-3p, hsa-miR-490-3p, hsa-miR-8079, hsa-miR-139-5p, hsa-miR-1206, hsa-miR-4430, hsa-miR-29a-3p, hsa-miR-5697, hsa-miR-6826-3p, hsa-miR-630, hsa-miR-6131, hsa-miR-767-5p, hsa-miR-5693,
hsa-miR-6879-3p, hsa-miR-1268b, hsa-miR-4467, hsa-miR-585-3p, hsa-miR-18a-5p, hsa-miR-8063, hsa-miR-4761-5p, hsa-miR-4709-3p, hsa-miR-7977, hsa-miR-526b-5p, hsa-miR-548d-3p, hsa-miR-6779-5p, hsa-miR-101-3p, hsa-miR-7851-3p, hsa-miR-122-3p, hsa-miR-30b-5p, hsa-miR-6747-3p, hsa-miR-450a-1-3p, hsa-miR-155-5p, hsa-miR-302a-5p, hsa-miR-4422, hsa-miR-6780a-5p, hsa-miR-152-3p, hsa-miR-20a-5p, hsa-miR-6843-3p,
hsa-miR-26b-3p, hsa-miR-5692c, hsa-miR-4485-5p, hsa-miR-3927-3p, hsa-miR-4644, hsa-miR-4306
